Organism: Homo sapiens
Source: miEAA, NPInter mature

microRNAs (90):
hsa-miR-511-5p, hsa-miR-429, hsa-miR-154-3p, hsa-miR-26b-3p, hsa-miR-545-3p, hsa-miR-302d-3p, hsa-miR-4279, hsa-miR-130a-3p, hsa-miR-4287, hsa-miR-548o-3p, hsa-miR-374c-5p, hsa-miR-578, hsa-miR-30b-3p, hsa-miR-1238-3p, hsa-miR-1323, hsa-miR-548c-3p, hsa-miR-188-3p, hsa-miR-412-3p, hsa-miR-302b-3p, hsa-miR-4326, hsa-miR-4273, hsa-miR-30e-3p, hsa-miR-590-3p, hsa-miR-200b-3p, hsa-miR-495-3p,
hsa-miR-559, hsa-miR-1976, hsa-miR-34a-3p, hsa-miR-375-3p, hsa-miR-552-3p, hsa-miR-2116-3p, hsa-miR-548u, hsa-miR-626, hsa-miR-1284, hsa-miR-548j-5p, hsa-miR-570-3p, hsa-miR-1914-3p, hsa-miR-3183, hsa-miR-548b-3p, hsa-miR-623, hsa-miR-19b-1-5p, hsa-miR-7-1-3p, hsa-miR-802, hsa-miR-3159, hsa-miR-181c-3p, hsa-miR-548i, hsa-miR-488-3p, hsa-miR-22-3p, hsa-miR-23b-3p, hsa-miR-629-3p,
hsa-miR-579-3p, hsa-miR-30d-3p, hsa-miR-490-3p, hsa-miR-656-3p, hsa-miR-942-5p, hsa-miR-19b-2-5p, hsa-miR-4262, hsa-miR-655-3p, hsa-miR-369-3p, hsa-miR-181a-3p, hsa-miR-302a-3p, hsa-miR-548p, hsa-miR-3188, hsa-miR-30a-3p, hsa-miR-532-3p, hsa-miR-548d-3p, hsa-miR-892a, hsa-miR-1206, hsa-miR-541-3p, hsa-miR-543, hsa-miR-2117, hsa-miR-7-2-3p, hsa-miR-409-3p, hsa-miR-181d-5p, hsa-miR-548a-5p,
hsa-miR-548w, hsa-miR-1244, hsa-miR-876-3p, hsa-miR-1324, hsa-miR-30c-1-3p, hsa-miR-23a-3p, hsa-miR-19a-3p, hsa-miR-204-5p, hsa-miR-211-5p, hsa-miR-2052, hsa-miR-628-3p, hsa-miR-200c-3p, hsa-miR-9-3p, hsa-miR-181b-5p, hsa-miR-586

microRNA set: SNAI2
